microRNA set: Diabetic vasculopathy
Species: Homo sapiens
Database: miEAA, MNDR precursor

microRNAs (3):
hsa-mir-15a hsa-mir-181c hsa-mir-20b
